Factor: fs(1)h (female sterile (1) homeotic)
Species: Drosophila melanogaster
Database: GTRD 18.06
Method: at least one ChIP-seq meta-cluster of the factor in the promoter, -1000 to +100 bp from the transcription start site

Bound genes (2558):
14-3-3zeta, 140up, a, ABCB7, Abcd1, abd-A, abs, Ac76E, Acadvl, AcCoAS, Ace, acs, Actbeta, Ada2a, Ada3, Adar, Adf1, Adgf-A, Adgf-A2, AdipoR, Adk3, aft, AGBE, AGO1, agt,
AIMP1, AIMP2, Ak2, Ak6, AlaRS-m, Alas, alc, Ald1, Alg3, alph, alpha-Cat, alpha-Man-Ia, alpha-Man-IIb, alpha-Spec, alphaSnap, alphaTub84B, Alr, AMPdeam, ana1, ana2, Ant2, AnxB9, aop, AOX3, ap,
AP-2mu, Apc, aph-1, apt, Aptx, AQP, Arc42, Archease, Arf1, Arf4, ArfGAP1, ArfGAP3, Arfrp1, Argk1, Argp, ari-1, Arl2, Arl6IP1, Arms, Arp10, Arpc1, Art4, arx, Asap, Asciz,
ash2, AsnRS-m, AspRS, AspRS-m, asRNA:CR42871, asRNA:CR43469, asRNA:CR43470, asRNA:CR43481, asRNA:CR43629, asRNA:CR43786, asRNA:CR43833, asRNA:CR43933, asRNA:CR43957, asRNA:CR43964, asRNA:CR44031, asRNA:CR44095, asRNA:CR44367, asRNA:CR44368, asRNA:CR44599, asRNA:CR44653, asRNA:CR44850, asRNA:CR44969, asRNA:CR44982, asRNA:CR45131, asRNA:CR45135,
asRNA:CR45142, asRNA:CR45281, asRNA:CR45714, asRNA:CR45865, asRNA:CR45868, asRNA:CR45891, asRNA:CR45908, asRNA:CR46067, asRNA:CR46070, asRNA:CR46082, asRNA:CR46093, ast, AstA-R1, asun, Atac2, Atf3, Atg16, Atg2, Atg3, Atg6, atl, atos, ATP8A, Atpalpha, ATPsynB,
ATPsynbeta, ATPsynC, ATPsynCF6, ATPsynD, ATPsynF, ATPsyngamma, ATPsynO, Atxn7, aurA, aurB, aux, Axn, B4, B52, bab2, Bacc, bai, Bap111, bbg, bc10, BCAS2, Bcat, bcn92, Bdbt, bdg,
bdwf, beat-IIIc, bel, Bem46, Bet1, Bet3, beta-PheRS, beta-Spec, betaCOP, bi, bic, Bicra, Bin1, bip1, bisc, Bka, Blos1, blow, Bmcp, BNIP3, bnl, boca, Boh2, bol, bon,
bonsai, Boot, BORCS7, botv, br, Brca2, Brd8, Bre1, Brr2, BRWD3, bs, BthD, bug, BuGZ, bun, bves, Bx42, bys, c12.1, c12.2, C3G, cad, Caf1-180, Caf1-55, CalpB,
CalpC, Calr, Cals, caly, cana, Caper, cathD, Catsup, caup, cav, Cbl, CBP, Ccm3, CCT8, Ccz1, Cdc27, Cdc5, Cdc7, Cdep, cdi, cDIP, Cdk12, Cdk2, Cdk7, Cdk9,
Cds, CenB1A, cg, CG10077, CG10209, CG10286, CG10324, CG10332, CG10333, CG10336, CG10343, CG10348, CG10376, CG10431, CG10433, CG10435, CG10444, CG10445, CG10465, CG10516, CG10565, CG10576, CG10584, CG10602, CG10646,
CG10674, CG10681, CG10731, CG1074, CG10863, CG10864, CG10866, CG10874, CG10903, CG10931, CG10948, CG10962, CG1103, CG11035, CG11076, CG11089, CG11109, CG11110, CG1116, CG11180, CG11267, CG11357, CG11360, CG11382, CG11413,
CG11436, CG11444, CG11454, CG1146, CG11523, CG11563, CG11583, CG11586, CG11597, CG11638, CG11655, CG11686, CG1172, CG11737, CG11756, CG11779, CG11788, CG11791, CG11808, CG11811, CG11815, CG11839, CG11882, CG11885, CG11906,
CG11927, CG11964, CG11970, CG11980, CG11999, CG12010, CG12054, CG12065, CG12081, CG12084, CG12093, CG12104, CG12112, CG12121, CG12123, CG12128, CG12129, CG12219, CG12236, CG12237, CG1233, CG12341, CG12391, CG12402, CG1265,
CG12659, CG12698, CG12702, CG12744, CG12795, CG12848, CG12849, CG12863, CG12868, CG12896, CG12909, CG12974, CG13032, CG1316, CG13177, CG13185, CG13192, CG13218, CG13227, CG13321, CG13334, CG13344, CG13380, CG13392, CG13430,
CG13484, CG13531, CG1354, CG13551, CG13560, CG1360, CG13603, CG13609, CG13623, CG13630, CG13631, CG13692, CG1371, CG13751, CG13760, CG13775, CG13806, CG13926, CG13928, CG13955, CG13970, CG13994, CG14036, CG1407, CG14130,
CG14135, CG1416, CG14174, CG14194, CG14220, CG14223, CG14252, CG14275, CG14285, CG14286, CG14312, CG1440, CG14408, CG14411, CG14434, CG14440, CG14441, CG14464, CG14478, CG14543, CG14561, CG14641, CG14650, CG14657, CG14693,
CG14762, CG14803, CG14860, CG14879, CG14907, CG1492, CG14965, CG14971, CG14982, CG14990, CG14995, CG15019, CG15025, CG15082, CG15083, CG15093, CG15097, CG15098, CG15117, CG15120, CG15160, CG15279, CG1529, CG1542, CG15445,
CG15528, CG1575, CG1578, CG15784, CG15814, CG15912, CG15916, CG1607, CG1620, CG1628, CG1636, CG1640, CG16717, CG16721, CG16779, CG16935, CG17019, CG17141, CG17186, CG17202, CG17292, CG17327, CG17486, CG17490, CG17493,
CG17528, CG17544, CG17574, CG17597, CG17598, CG17600, CG17625, CG17660, CG17683, CG17734, CG17807, CG1789, CG17896, CG17928, CG17996, CG18135, CG18170, CG18178, CG18528, CG18659, CG1910, CG1951, CG2003, CG2006, CG2202,
CG2260, CG2321, CG2641, CG2685, CG2691, CG2694, CG2794, CG2811, CG2875, CG2887, CG2921, CG2926, CG2972, CG2993, CG30015, CG30016, CG30020, CG30022, CG3009, CG30096, CG30120, CG30159, CG3021, CG30280, CG30291,
CG30344, CG30349, CG30379, CG3038, CG30389, CG3040, CG30414, CG30427, CG3085, CG3104, CG31064, CG31100, CG31229, CG31249, CG31279, CG31287, CG31344, CG31381, CG31388, CG31493, CG31510, CG31516, CG31522, CG31550, CG3163,
CG31633, CG3165, CG31650, CG31729, CG31759, CG31776, CG31798, CG31808, CG31915, CG31957, CG31974, CG3198, CG32022, CG32069, CG32075, CG32112, CG32221, CG32243, CG32262, CG32263, CG32369, CG32409, CG32452, CG32473, CG32533,
CG32547, CG32625, CG32647, CG32700, CG32708, CG3281, CG32814, CG33095, CG33096, CG33107, CG33111, CG33116, CG33155, CG33217, CG33228, CG33230, CG33331, CG33332, CG3337, CG3358, CG33635, CG33672, CG33695, CG33791, CG33981,
CG33995, CG34001, CG34005, CG34015, CG34132, CG34140, CG34164, CG34183, CG34203, CG34231, CG34253, CG34288, CG3430, CG34308, CG34355, CG3436, CG34376, CG34396, CG34459, CG3511, CG3527, CG3548, CG3558, CG3594, CG3603,
CG3618, CG3626, CG3632, CG3634, CG3662, CG3702, CG3726, CG3735, CG3744, CG3760, CG3777, CG3808, CG3862, CG3894, CG4004, CG40045, CG40191, CG40228, CG4036, CG4041, CG4042, CG4074, CG41099, CG41128, CG4174,
CG4186, CG42238, CG42306, CG42324, CG42327, CG42353, CG4238, CG42445, CG42496, CG42497, CG42518, CG42535, CG42536, CG42559, CG42560, CG42568, CG42637, CG42663, CG42724, CG42806, CG4282, CG42837, CG4286, CG4291, CG43074,
CG43293, CG43342, CG43367, CG43736, CG43737, CG43739, CG43867, CG43886, CG44000, CG44001, CG44194, CG44249, CG44286, CG4440, CG4496, CG45049, CG45087, CG45101, CG4511, CG4537, CG45544, CG4565, CG4598, CG4611, CG4612,
CG4622, CG4627, CG46311, CG4743, CG4768, CG4806, CG4822, CG4853, CG4882, CG4896, CG5004, CG5026, CG5033, CG5087, CG5098, CG5112, CG5114, CG5149, CG5214, CG5273, CG5290, CG5292, CG5335, CG5386, CG5412,
CG5455, CG5500, CG5510, CG5554, CG5569, CG5592, CG5674, CG5676, CG5721, CG5757, CG5767, CG5787, CG5800, CG5805, CG5808, CG5815, CG5885, CG5902, CG5913, CG5916, CG5946, CG5953, CG5973, CG6005, CG6006,
CG6106, CG6126, CG6153, CG6195, CG6254, CG6276, CG6294, CG6299, CG6310, CG6425, CG6426, CG6511, CG6550, CG6567, CG6621, CG6656, CG6664, CG6685, CG6693, CG6700, CG6712, CG6766, CG6770, CG6785, CG6833,
CG6843, CG6878, CG6891, CG6937, CG7044, CG7101, CG7120, CG7148, CG7149, CG7168, CG7222, CG7231, CG7255, CG7289, CG7386, CG7394, CG7430, CG7453, CG7457, CG7458, CG7506, CG7518, CG7530, CG7536, CG7556,
CG7564, CG7565, CG7600, CG7650, CG7692, CG7694, CG7728, CG7737, CG7789, CG7881, CG7903, CG7914, CG7950, CG7966, CG7970, CG7974, CG8004, CG8010, CG8064, CG8066, CG8093, CG8132, CG8149, CG8155, CG8176,
CG8187, CG8188, CG8202, CG8209, CG8230, CG8281, CG8289, CG8292, CG8314, CG8389, CG8414, CG8516, CG8520, CG8531, CG8569, CG8611, CG8620, CG8675, CG8728, CG8788, CG8814, CG8818, CG8861, CG8908, CG8939,
CG8944, CG8950, CG9003, CG9008, CG9114, CG9171, CG9175, CG9213, CG9231, CG9300, CG9304, CG9330, CG9344, CG9346, CG9360, CG9471, CG9547, CG9555, CG9577, CG9588, CG9609, CG9626, CG9630, CG9641, CG9674,
CG9705, CG9727, CG9752, CG9776, CG9784, CG9799, CG9837, CG9849, CG9902, CG9915, CG9920, CG9921, CG9932, CG9948, CG9951, Chchd2, Chd1, Chd64, chico, chif, chinmo, CHKov1, chm, Chmp1, CHMP2B,
chn, Chro, ci, cindr, Cip4, Cisd2, Cka, CkIalpha, CkIIalpha, Claspin, Clic, CLIP-190, ClpP, ClpX, cmb, cmet, CNBP, cnc, cni, cnn, CNPYb, Col4a1, cold, conv, Coop,
corn, Cortactin, COX4, COX7A, COX7AL2, cpa, Cpes, CR33222, CR43240, CR43361, CR43671, CR44383, CR45315, Crag, CrebB, Creld, Crk, croc, crol, crq, Csk, Csp, CstF50, csw, CtsL4,
Ctu2, cu, Cubn2, cuff, Cul4, Cul5, cv-2, cyc, CycB, CycC, CycG, CycT, Cyfip, Cyp1, cyp33, Cyp6a16, Cyp6a2, cype, Cypl, CysRS, Cyt-b5, Cyt-b5-r, Cyt-c1, D1, D19A,
D19B, D2hgdh, da, Dap160, daw, Dbp73D, Dbp80, DCP2, DCTN3-p24, Deaf1, Dera, Desat1, Dfd, dgo, Dgp-1, dgt1, Dh44, Dh44-R2, Dhc36C, Dhc64C, dhd, Dhit, Dhpr, Diap2, dikar,
Dip-B, Dip-C, DIP1, Dis3, disco-r, Dlic, dlt, dmGlut, dmpd, dmt, Dmtn, DnaJ-1, DnaJ-60, DnaJ-H, dnc, dock, dod, Dolk, Dp, Dp1, Dph2, Dph4, Dpit47, DppIII, dpr14,
Dr, Drat, dre4, Dref, Drice, drm, Droj2, Dronc, drongo, drosha, Drp1, Drsl6, dsd, dtn, dup, E(bx), E(Pc), e(r), E23, E2f1, E5, Eaf, ear, ebd1, ecd,
Echs1, EcR, Edem1, eEF1alpha1, eEF1delta, eEF1gamma, eEF2, eEF5, eff, egg, egh, egl, Eglp1, Egm, eIF1, eIF2A, eIF2alpha, eIF2Bdelta, eIF2Bepsilon, eIF3a, eIF3b, eIF3d1, eIF3e, eIF3f1, eIF3g1,
eIF3j, eIF4E6, eIF4G2, eIF4H1, Eip63E, Eip74EF, Eip75B, elB, elg1, elgi, EloB, EloC, Elp1, Elp2, Elp3, Elp4, Elys, ema, emc, EMC5, ems, en, ena, enc, Eno,
Ent1, Ent2, Epg5, Ephrin, Epp, eRF3, Ero1L, ERp44, ERp60, ERR, esc, Esyt2, Etfb, Ets21C, Ets96B, Exn, eyg, fab1, fabp, FAM21, Fancd2, Fas2, fax, FBgn0022772, FBgn0026370,
FBgn0030294, FBgn0033075, FBgn0033356, FBgn0033465, FBgn0035707, FBgn0036660, FBgn0037010, FBgn0037636, FBgn0038421, FBgn0039177, FBgn0039450, FBgn0039959, FBgn0040237, FBgn0053199, FBgn0058178, FBgn0082953, FBgn0086081, FBgn0259234, FBgn0259700, FBgn0264751, FBgn0265185, FBgn0265186, FBgn0266421, FBgn0284250, FBgn0285962,
Fcp1, feo, Fer1HCH, Fer2LCH, fh, Fhos, Fib, Fibp, Fic, Fim, Fis1, Fitm, Fkbp39, Flacc, fliI, Fmo-2, fog, foi, fok, form3, FoxK, foxo, fray, FRG1, frj,
Frl, fru, fs(1)K10, fsd, Fsn, ftz-f1, fzy, g, G9a, Gabat, Gadd45, galectin, Gar1, gas, gb, Gbeta13F, GCC185, Gclc, Gclm, Gcn2, Gcn5, GCS1, Gdap2, Gdh, gdl,
geminin, Gen, Gga, Ggamma1, Gint3, Git, gkt, GlcT, glec, GlnRS, Glut4EF, Glyp, Gmap, Gmer, Gnmt, Gnpat, gol, Golgin104, Golgin97, Gpat4, Gpdh1, Gpdh3, Gpo1, gpp, Gprk2,
Gr97a, Graf, GramD1B, grau, Grip71, grk, grn, Grp170, grsm, Gs1l, GstE12, GstE6, GstO1, GstO3, GstT1, Gtpx, gudu, gw, Gyc76C, Gycbeta100B, H15, Hacd2, ham, Haspin, hay,
Hcf, HDAC6, hdm, heca, Hecw, heph, HERC2, Herc4, Hex-A, Hgsnat, Hipk, HIPP1, His3.3A, His3.3B, His3:CG31613, His4:CG31611, His4r, hiw, Hk, HmgD, Hmt4-20, Hnf4, Ho, HP1c, HP1D3csd,
HP4, hpo, hppy, hpRNA:CR18854, Hr78, Hrb87F, Hrs, hry, Hsc70-3, Hsp110, Hsp22, Hsp26, Hsp60A, Hsp68, Hsp70Ab, Hsp70Ba, Hsp70Bb, Hsp83, HSPC300, hth, htk, HUWE1, Hydr1, Hydr2, I-2,
Ice1, icln, ics, ida, idc, Idh, Idh3a, Idh3b, Idh3g, Ids, if, ifc, Ifrd1, IFT43, Ilk, IM18, imd, Impbeta11, ImpE3, ImpL2, Indy, Ino80, Inos, InR, IntS1,
IntS2, IntS4, inv, Ip259, IP3K2, Ipk2, Ipp, Irc, Iswi, ItgaPS5, Itgbn, ITP, janA, jar, Jarid2, Jasper, jb, Jheh1, Jheh2, JhI-21, jigr1, jing, JMJD4, Josd, jp,
jvl, Kank, kat80, kcc, Kdm2, Kdm3, Kebab, kek1, ken, klar, KLHL18, Klp64D, Klp98A, kmr, KP78a, KP78b, kra, kraken, ksr, kst, kto, kug, kuk, kuz, kz,
l(1)G0004, l(1)G0020, l(1)G0320, l(1)G0469, l(2)09851, l(2)34Fd, l(2)37Bb, l(2)dtl, l(2)gd1, l(2)k09022, l(2)k10201, l(3)07882, L2HGDH, Lac, Lamtor2, LanA, lap, larp, lbe, Lcp9, lds, lectin-22C, lectin-28C, LeuRS-m, lilli,
Lim1, lin, Liprin-beta, Lipt1, Lipt2, Lkb1, lncRNA:CR31840, lncRNA:CR32218, lncRNA:CR32773, lncRNA:CR34044, lncRNA:CR42549, lncRNA:CR42657, lncRNA:CR42719, lncRNA:CR43130, lncRNA:CR43144, lncRNA:CR43242, lncRNA:CR43431, lncRNA:CR43459, lncRNA:CR43651, lncRNA:CR43686, lncRNA:CR43907, lncRNA:CR44103, lncRNA:CR44127, lncRNA:CR44206, lncRNA:CR44209,
lncRNA:CR44218, lncRNA:CR44274, lncRNA:CR44276, lncRNA:CR44281, lncRNA:CR44285, lncRNA:CR44294, lncRNA:CR44331, lncRNA:CR44410, lncRNA:CR44440, lncRNA:CR44441, lncRNA:CR44536, lncRNA:CR44545, lncRNA:CR44589, lncRNA:CR44712, lncRNA:CR44715, lncRNA:CR44726, lncRNA:CR44762, lncRNA:CR44763, lncRNA:CR44784, lncRNA:CR44805, lncRNA:CR44809, lncRNA:CR44831, lncRNA:CR44904, lncRNA:CR44933, lncRNA:CR44966,
lncRNA:CR44994, lncRNA:CR45018, lncRNA:CR45054, lncRNA:CR45168, lncRNA:CR45181, lncRNA:CR45217, lncRNA:CR45267, lncRNA:CR45298, lncRNA:CR45321, lncRNA:CR45352, lncRNA:CR45354, lncRNA:CR45355, lncRNA:CR45364, lncRNA:CR45517, lncRNA:CR45540, lncRNA:CR45650, lncRNA:CR45677, lncRNA:CR45805, lncRNA:CR45939, lncRNA:CR45973, lncRNA:CR46009, lncRNA:CR46015, lncRNA:CR46075, lncRNA:CR46119, lncRNA:CR46243,
lncRNA:CR46258, lncRNA:CR46336, lncRNA:Hsromega, loco, lola, lolal, LPCAT, LpR2, Lrch, LRR, LSm7, Lst8, Ltn1, LTV1, LysRS, M1BP, maf-S, mahj, mam, mamo, Manf, Map205, Map60, Mapmodulin, Marf1,
Mat1, mats, Mau2, MBD-R2, mbf1, Mccc1, Mcm2, Mcm3, Mcm6, MCPH1, Mcr, Mdh2, Med, MED1, MED10, MED14, MED19, MED20, MED23, MED4, MED6, MED9, mEFTs, mei-38, mei-S332,
Meics, MESR3, Mettl14, Mfap1, mfas, MFS14, MFS16, MFS17, Mgat1, Mgat2, Mgat4a, Mgtor, Mi-2, Mic26-27, MICAL-like, mid, Miga, milt, mip130, mir-14, mir-2501, mir-279, mir-303, mir-34, mir-3643,
mir-3645, mir-4942, mir-4949, mir-4955, mir-4962, mir-4968, mir-4977, mir-4978, mir-4981, mir-982, mir-995, mirr, Mitofilin, Mkp, Mkp3, Mlc-c, mldr, Mlf, MME1, Mmp1, mms4, Mnr, Mnt, Mo25, Mob2,
Mob4, Mocs1, Moe, moi, mora, morgue, Mov10, Mpv17, MrgBP, mri, MRP, mRpL1, mRpL13, mRpL14, mRpL16, mRpL17, mRpL2, mRpL22, mRpL3, mRpL35, mRpL39, mRpL4, mRpL47, mRpL48, mRpL53,
mRpL55, mRpS11, mRpS14, mRpS16, mRpS6, mrt, ms(3)K81, MSBP, Msh6, msi, msl-1, msl-2, msn, mst, Mt2, Mtap, Mtch, MTF-1, mtgo, mthl1, mthl14, Mtmr6, Mtpalpha, Mtpbeta, mts,
mTTF, mud, mura, mus301, Mvd, Mvk, Mvl, mxt, Mybbp1A, Myd88, MYPT-75D, Naa15-16, Naa80, Nab2, Nacalpha, nAChRbeta3, NaCP60E, Nadk1a, Nadk2, nanos, NANS, Nap1, NaPi-III, Naus, Nbr,
nclb, ncm, Ncoa6, ND-20, ND-39, ND-49, ND-51, ND-B12, ND-B18, ND-B8, ND-MLRQ, ND-PDSW, Ndc80, Ndf, neb, Neb-cGP, nej, Nelf-A, Nelf-E, nemy, Nepl4, nero, NetA, Nf-YA, Nf-YC,
Nf1, Nipped-B, NK7.1, Nle, nmd, Nmda1, nmdyn-D7, Nmt, Nnf1a, Noc2, nolo, nom, Non1, nonA, Nop10, Nop17l, Nop56, Nopp140, Nost, Not11, Npc1a, Nrt, Ns1, Ntan1, Ntf-2r,
Ntmt, NTPase, nub, Nubp1, Nubp2, NUCB1, nudC, nuf, Nuf2, Nufip, Nulp1, Nup153, Nup37, Nup50, Nup58, Nup75, Nup93-1, nxf2, Nxf3, obe, oc, ocm, Ocrl, Oda, okr,
Oli, opa, Opa1, Or88a, Orc4, Orc5, Orcokinin, Orct, ORMDL, Osbp, Oscillin, osp, OstDelta, Ostgamma, Ote, otp, out, ova, OXA1L, p120ctn, p23, P32, p38b, p47, p53,
P58IPK, P5CDh1, Pak, pall, PAN2, PAN3, PAPLA1, Papst2, par-1, par-6, Parg, Pask, Patj, Patr-1, Patronin, pav, pbl, Pbp95, Pc, Pcmt, pcs, PDCD-5, Pdcd4, Pde11, Pde8,
pdgy, Pdk1, Pdss2, Pef, PEK, pen-2, peng, Pepck1, Pex1, Pex13, Pex19, Pex5, Pex6, Pfdn5, Pfk, Pfrx, Pgant1, Pgant6, PGAP5, Pgd, Pgi, Pglym78, Pgm1, Pgm2a, PGRP-LF,
PGS1, Phae1, Phf7, Phm, phu, Pi3K21B, PICK1, pico, Picot, Pif1, Pif1A, Pif1B, PIG-B, PIG-T, pigs, Pih1D1, Pink1, Pino, Pisd, pit, Pitslre, pk, Pka-R1, Pka-R2, Pkc98E,
Pldn, PlexA, PlexB, plu, PMCA, PNKP, PNPase, pnr, pnt, pnut, pod1, Pof, PolA1, PolA2, PolE2, PolI, polo, Polr1A, Polr1H, Polr2D, Polr2E, Polr2F, Polr2I, Polr3A, Polr3B,
Polr3E, polybromo, PolZ2, Pomp, Pop1, POSH, Poxm, Pp1-87B, Ppa, ppan, Ppcdc, ppk29, ppl, PPP4R2r, pps, pr, prage, Prat, pre-mod(mdg4)-AB, pre-mod(mdg4)-AD, pre-mod(mdg4)-AE, pre-mod(mdg4)-C, pre-mod(mdg4)-E, pre-mod(mdg4)-T, pre-mod(mdg4)-U,
pre-mod(mdg4)-V, pre-mod(mdg4)-W, pre-mod(mdg4)-X, pre-mod(mdg4)-Y, pre-mod(mdg4)-Z, Prestin, primo-1, prod, Prosalpha4, Prosalpha5, Prosalpha6, Prosbeta1, Prosbeta2, Prosbeta2R2, Prosbeta4, Prosbeta5, Prosbeta7, Prp3, Prp31, Prp38, Prp39, Prp8, Prtl99C, Prx2, ps,
Psc, psq, pths, Ptip, PTP-ER, Ptp10D, Ptp99A, Ptx1, Pu, puf, pum, puml, Pus1, Pus10, put, pxb, PyK, Pym, pyr, pzg, QIL1, Rab1, Rab14, Rab18, Rab2,
Rab26, Rab27, Rab30, Rab32, Rab6, Rab7, Rab8, Rabex-5, Rack1, Rad23, Rae1, RAF2, RagA-B, RagC-D, Rala, Ranbp16, Ranbp21, RanBP3, RanBPM, Rap1, Rap2l, Ras64B, raskol, Rb97D, Rcc1,
Rcd-1, Rcd4, Rchy1, rdgA, rdgB, rdgBbeta, rdx, red, ReepB, Ref1, Regnase-1, regucalcin, rempA, Reps, retn, Rfx, rgn, Rh4, Rho1, RhoGAP18B, RhoGAP54D, RhoGAP92B, RhoGEF3, RhoL, Rif1,
rig, Rilpl, Rim2, rin, RIOK2, Ripalpha, Rlip, RN-tre, RNASEK, RNaseZ, Rnb, Rnf146, RNF220, rnh1, Rnp4F, RnpS1, RnrS, robo1, robo2, roh, Rop, RPA1, RpL10, RpL10Ab, RpL11,
RpL13, RpL13A, RpL14, RpL15, RpL21, RpL22, RpL23, RpL23A, RpL27, RpL27A, RpL28, RpL3, RpL30, RpL34b, RpL35, RpL36, RpL37-1, RpL37A, RpL38, RpL39, RpL4, RpL40, RpL41, RpL5, RpL6,
RpL7, RpL7-like, RpL7A, RpL8, RpLP0-like, Rpn10, Rpn2, Rpn3, Rpn7, Rpp14a, RpS10b, RpS11, RpS17, RpS18, RpS21, RpS24, RpS27, RpS27A, RpS28a, RpS28b, RpS29, RpS30, RpS3A, RpS5a, RpS6,
Rpt1, Rpt4, Rpt5, Rpt6, Rrp4, Rrp40, Rrp42, Rrp45, Rrp47, Rrp5, Rrp6, Rs1, Rtc1, Rtnl1, rtv, rudhira, rut, RYBP, S, S6kII, SAK, salm, SamDC, Sans, Sap30,
Sas-6, sax, Sbds, Sbf, Sc2, SC35, scaf6, SCaMC, scaRNA:MeU5-G38, SCCRO3, Sce, sced, Scgalpha, Scgbeta, Scm, ScpX, scra, Scsalpha1, ScsbetaG, scu, scyl, Sdb, SdhBL, SdhC, sdt,
sea, Sec10, Sec13, Sec31, Sec61beta, Sec61gamma, Sec71, Secp43, SecS, sei, SelR, Sema1a, Sema1b, Serinc, sesB, Set8, Setx, sev, Sf3a1, Sf3b1, Sf3b6, Sfp26Ad, Sfxn2, sgll, Sgt1,
SH3PX1, Shark, shg, Shmt, shn, shrb, shtd, shv, sicily, sif, sigmar, simj, sinu, Sirt1, Sirt2, Six4, skd, Skp2, SkpA, sktl, sky, sl, Slbp, Sld5, slp2,
Slu7, SMC1, SmE, SmF, smg, Smg5, Smyd3, Smyd4-1, snama, Snap29, sncRNA:649, sncRNA:CR43603, sncRNA:CR43701, snf, SNF4Agamma, sni, Snm1, Snoo, snoRNA:229, snoRNA:2R:9445205, snoRNA:2R:9445410, snoRNA:hts-a, snoRNA:Me18S-A425, snoRNA:Me18S-A469, snoRNA:Me18S-C1096,
snoRNA:Me18S-C1831, snoRNA:Me18S-C419, snoRNA:Me18S-G1620, snoRNA:Me18S-G1952, snoRNA:Me28S-A1666a, snoRNA:Me28S-A2113, snoRNA:Me28S-A3407a, snoRNA:Me28S-A982a, snoRNA:Me28S-C2645a, snoRNA:Me28S-C2645b, snoRNA:Me28S-C2645c, snoRNA:Me28S-C3227a, snoRNA:Me28S-C3227b, snoRNA:Me28S-C3420a, snoRNA:Me28S-G3081a, snoRNA:Me28S-G3255a, snoRNA:Me28S-U1848, snoRNA:Me28S-U2134a, snoRNA:Me28S-U2134b, snoRNA:Me28S-U3344a, snoRNA:Or-aca2, snoRNA:Or-aca4, snoRNA:Or-aca5, snoRNA:Or-CD11a, snoRNA:Or-CD11b,
snoRNA:Or-CD11c, snoRNA:Psi18S-1275, snoRNA:Psi18S-1347a, snoRNA:Psi18S-1347b, snoRNA:Psi18S-176, snoRNA:Psi18S-920, snoRNA:Psi18S-996, snoRNA:Psi28S-1153, snoRNA:Psi28S-2444, snoRNA:Psi28S-2622, snoRNA:Psi28S-2949, snoRNA:Psi28S-3342, snoRNA:Psi28S-3405a, snoRNA:U14:30Ea, snoRNA:U14:30Eb, snoRNA:U49:66Da, Snp, snRNA:U1:95Ca, SNRPG, Snx21, Snx27, Sod1, sog, sol, solo,
sordd1, sowah, SoxN, spag, Spc105R, Spc25, SpdS, Spec2, Spf45, spg, spi, spidey, spirit, spn-A, Spn42Db, Spn42Dc, Spn88Eb, Spp, Spps, spri, Sps1, Spt20, Spt7, sqh, Sqor,
sra, Sras, Srg3, srp, Srp14, Srp54k, SrpRalpha, Srrm234, srw, Sry-alpha, Sry-beta, Sry-delta, ss, Ssadh, Sse, Ssl1, ssp2, SsRbeta, Ssu72, Stam, ste24a, step, stg, sti, stil,
Sting, Stip1, stl, stmA, Stoml2, Strip, Stt3B, STUB1, sturkopf, stv, stwl, sty, Su(dx), Su(H), su(Hw), Su(P), Su(Tpl), Su(var)2-10, Su(var)2-HP2, su(w[a]), Su(z)2, sub, sug, Sugb, Sulf1,
sun, Surf6, SuUR, Suv3, Svil, Svip, SWIP, Swip-1, swm, Swt1, Syn2, Syx16, Syx17, t-cup, Taf12, Taf2, Taf4, Taf5, Taf9, Tailor, Taldo, Tango14, Tango2, Tango5, tara,
Task6, Tasp1, tau, Tb, Tbc1d22, TBC1D23, Tbh, Tbp, TBPH, Tcs3, Tcs5, Tctp, Teh1, Tektin-C, Tep3, TFAM, Tfb1, TfIIA-S, TfIIEalpha, TfIIS, tgo, Tgs1, tHMG1, Thor, Tif-IA,
Tig, Tim10, Tim17b, timeout, tin, Tina-1, Tis11, tko, Tlk, TM9SF4, Tmep, tmod, Tnks, Tnpo, Tob, toc, tok, Tom20, Tom40, Tom7, Top1, Top3beta, tou, tow, TP53INP,
Tpi, Tpst, tra, tral, trbd, trc, trem, Trf, Trf4-1, trh, Trim9, Trissin, Trl, Trm1, Trmt112, Trmt6, tRNA:Ala-AGC-2-6, tRNA:Ala-AGC-2-7, tRNA:Ala-CGC-1-2, tRNA:Ala-CGC-1-3, tRNA:Arg-ACG-1-4, tRNA:Arg-CCT-1-2, tRNA:Arg-CCT-1-3, tRNA:Arg-TCG-2-1, tRNA:Arg-TCT-1-1,
tRNA:Asn-GTT-1-7, tRNA:Asn-GTT-1-8, tRNA:Asp-GTC-1-4, tRNA:Asp-GTC-1-5, tRNA:Asp-GTC-1-6, tRNA:Glu-CTC-2-3, tRNA:Gly-GCC-1-12, tRNA:Gly-GCC-1-13, tRNA:Gly-GCC-1-3, tRNA:Gly-TCC-1-2, tRNA:Gly-TCC-2-2, tRNA:Ile-AAT-1-3, tRNA:Ile-AAT-1-4, tRNA:Ile-AAT-1-5, tRNA:Ile-AAT-1-6, tRNA:iMet-CAT-1-1, tRNA:iMet-CAT-1-2, tRNA:iMet-CAT-1-4, tRNA:iMet-CAT-1-5, tRNA:Leu-CAA-2-1, tRNA:Leu-CAA-2-3, tRNA:Lys-CTT-1-5, tRNA:Lys-CTT-2-1Psi, tRNA:Lys-TTT-2-1, tRNA:Met-CAT-1-1,
tRNA:Phe-GAA-1-4, tRNA:Phe-GAA-1-5, tRNA:Pro-AGG-1-3, tRNA:Pro-AGG-1-4, tRNA:Pro-CGG-2-3, tRNA:Pro-TGG-1-4, tRNA:Ser-CGA-1-1, tRNA:Ser-CGA-1-2, tRNA:Ser-CGA-1-4, tRNA:Ser-GCT-1-1, tRNA:Ser-GCT-2-4, tRNA:Ser-GCT-2-5, tRNA:Ser-TGA-1-1, tRNA:Ser-TGA-2-1, tRNA:Thr-AGT-1-2, tRNA:Thr-AGT-1-4, tRNA:Thr-AGT-2-1, tRNA:Trp-CCA-2-3, tRNA:Trp-CCA-2-4, tRNA:Trp-CCA-2-6, tRNA:Val-AAC-2-1, tRNA:Val-AAC-2-2, trol, TrpRS, trr,
Trs20, trsn, TrxT, Ts, Tsen2, Tsen34, Tsp42Ed, Tsp42Ee, Tsp86D, Tspo, tsr, Tsr1, ttk, TTLL12, TTLL15, TTLL4A, TTLL5, tty, tud, Tusp, twin, twz, Txl, U2A, U2af38,
U3-55K, U4-U6-60K, Uba2, Ubc10, Ubc4, Ube3a, Ubi-p63E, Uch-L5, udd, Ufc1, Ufd1, UGP, Ugt35D1, Ugt49B1, Uhg1, Uhg3, Uhg4, Ulp1, unc, unc-13, unc-4, unc-5, uncNacbeta, Unr, UQCR-C1,
UQCR-C2, UQCR-Q, Urod, Uros1, Usf, ush, Usp10, Usp16-45, Usp30, Usp32, Usp47, Vamp7, vap, vas, velo, ver, vers, vg, Vha100-2, Vha13, Vha16-1, Vha36-1, Vha55, Vha68-2, VhaAC39-1,
VhaM9.7-a, VhaPPA1-1, VhaSFD, viaf, vig2, vih, vir, vkg, vlc, Vml, Vps13, Vps16A, Vps24, Vps28, Vps36, Vps52, vret, vri, Vrp1, vsg, Vsx2, Vta1, vtd, wapl, WASp,
Wbp2, wdn, Wdr92, wds, wech, Wee1, wg, wgn, wkd, Wnt5, wol, Wsck, wuho, Xbp1, xit, Xrp1, yata, Yeti, yki, Ykt6, Ythdc1, Ythdf, ZAP3, zetaCOP, zf30C,
zfh1, zfh2, Zip48C, ZnT41F, ZnT63C, ZnT77C, zpg, Zwilch
